Organism: Candida albicans SC5314
Source: Candida Genome Database phenotype annotations

Genes whose perturbation gives this phenotype (34):
- ARO1 (Aro1p): repressible, homozygous diploid, classical genetics, repressible conditions (+doxycycline) PMID:29807722
- SSK1 (mitogen-activated protein kinase kinase kinase): null, homozygous diploid, classical genetics, liquid M199 at pH 7.5 PMID:10639412
- ECM33 (Ecm33p): null, homozygous diploid, classical genetics PMID:15470113
- SPT3 (transcriptional regulator): null, homozygous diploid, classical genetics PMID:12072450
- CRK1 (cyclin-dependent serine/threonine protein kinase): null, homozygous diploid, classical genetics PMID:12114968
- YVC1 (Yvc1p): null, homozygous diploid, classical genetics PMID:24368068
- SEC61 (translocon subunit): repressible, heterozygous diploid, classical genetics PMID:15341916
- PGA13 (Pga13p): null, homozygous diploid, classical genetics PMID:22343036
- SSU81 (osmosensor): null, homozygous diploid, classical genetics PMID:19563901
- CYR1 (adenylate cyclase): null, homozygous diploid, classical genetics PMID:15269278
- ADH1 (Adh1p): null, homozygous diploid, classical genetics, strain CBS562 PMID:40840579
- CHT3 (Cht3p): null, homozygous diploid, classical genetics PMID:40980016
- GOA1 (Goa1p): null, homozygous diploid, classical genetics, RPMI after 6 h PMID:23490206
- KER1: null, homozygous diploid, classical genetics PMID:15289560
- PMT1 (dolichyl-phosphate-mannose-protein mannosyltransferase): null, homozygous diploid, classical genetics PMID:15659169
- IFU5 (WW domain-containing protein IFU5): null, homozygous diploid, classical genetics PMID:31736226
- LIP8 (Lip8p): null, homozygous diploid, classical genetics PMID:17646357
- AFT2 (Aft2p): null, homozygous diploid, classical genetics PMID:23626810
- FKH2 (forkhead family transcription factor): null, homozygous diploid, classical genetics PMID:12455696
- RAP1 (DNA-binding transcription factor): repressible, heterozygous diploid, classical genetics, cell aggregation at stationary phase PMID:14745778
- GTR1 (Rag GTPase): null, homozygous diploid, classical genetics PMID:29152581
- YPD1 (Ypd1p): null, homozygous diploid, classical genetics PMID:24489039; null, homozygous diploid, classical genetics PMID:28135328
- PMT4 (dolichyl-phosphate-mannose-protein mannosyltransferase): null, homozygous diploid, classical genetics PMID:15659169
- PGA10 (Pga10p): null, homozygous diploid, classical genetics PMID:17042757
- CHS7 (Chs7p): null, homozygous diploid, classical genetics PMID:16079341
- CEK1 (mitogen-activated serine/threonine-protein kinase): null, homozygous diploid, classical genetics PMID:19563901
- TCO89 (Tco89p): null, homozygous diploid, classical genetics PMID:17298473
- MNN9 (mannosyltransferase complex subunit): null, homozygous diploid, classical genetics PMID:10601199
- CHK1 (Chk1p): null, heterozygous diploid, classical genetics, flocculence is less severe than that of homozygous null mutant PMID:10411270; null, homozygous diploid, classical genetics PMID:10411270; null, homozygous diploid, classical genetics PMID:19563901
- CBK1 (serine/threonine protein kinase): null, homozygous diploid, classical genetics, liquid Lee's medium at 30 or 37 deg C, and various other med PMID:11889116
- BGL2 (glucan 1,3-beta-glucosidase): null, homozygous diploid, classical genetics, especially during stationary phase PMID:9043114
- SFL1 (Sfl1p): null, homozygous diploid, classical genetics PMID:17766464
- PMR1 (Ca(2+)/Mn(2+)-transporting P-type ATPase): null, homozygous diploid, classical genetics, yeast cells form small aggregates in liquid medium PMID:15843378
- MCM1 (transcription factor): overexpression, heterozygous diploid, classical genetics, enhanced cell-cell adhesion PMID:12581351

Phenotype: flocculation: increased
Adhesion and aggregation of cells in liquid culture to produce clumps of cells.
